Organism: Schizosaccharomyces pombe
Source: PomBase single-locus phenotype annotations

Genes whose perturbation gives this phenotype (8):
- fra3 (protein fra3): fra3delta (deletion, transcript expression level) PMID:24897379
- zfs1 (zinc finger protein): zfs1- (unknown, Not assayed or wild type, transcript expression level) PMID:16963626
- uvi31 (cysteine-rich palmitoylated domain-containing protein): uvi31delta (deletion, transcript expression level) PMID:24897379
- gcs1 (glutamate-cysteine ligase Gcs1): gcs1delta (deletion, transcript expression level) PMID:18223116
- pcl1 (Fe(2+) transporter Pcl1): pcl1--680--173-promoter (partial_nucleotide_deletion, Not assayed or wild type, transcript expression level) PMID:16963626; pcl1--680--211-promoter (partial_nucleotide_deletion, Not assayed or wild type, transcript expression level) PMID:16963626
- fep1 (Fe-sensing transcription factor Fep1): fep1delta (deletion, transcript expression level) PMID:19915076
- php4 (CCAAT-binding factor complex repressor Php4): php4-GATA-less (nucleotide_mutation, Ectopic, transcript expression level) PMID:19502236
- fra1 (Fe-responsive transcriptional regulator): fra1delta (deletion, transcript expression level) PMID:24897379

Phenotype: normal RNA level during cellular response to iron ion starvation
A cell phenotype observed in the vegetative growth phase of the life cycle in which the amount of RNA measured in a cell during a cellular response to iron ion starvation is normal (i.e. indistinguishable from wild type). Total RNA or a specific RNA may be affected.
Identifier: FYPO:0005639
Synonyms: normal RNA level during cellular response to iron ion starvation during vegetative growth; normal RNA level during cellular response to iron starvation; normal RNA level during iron ion starvation; normal transcript level during cellular response to iron ion starvation
Parent terms: is a normal RNA level during vegetative growth
